Organism: Homo sapiens
Source: miEAA, NPInter mature

microRNAs (6):
hsa-miR-342-3p, hsa-miR-377-3p, hsa-miR-328-3p, hsa-miR-211-3p, hsa-miR-615-3p, hsa-miR-670-5p

microRNA set: ASMTL-AS1
